GO term: dol-P-Man:Man(7)GlcNAc(2)-PP-Dol alpha-1,6-mannosyltransferase activity
Species: Bos taurus
Database: Gene Ontology annotations
Description: Catalysis of the reaction: an alpha-D-Man-(1->2)-alpha-D-Man-(1->2)-alpha-D-Man-(1->3)-[alpha-D-Man-(1->2)-alpha-D-Man-(1->3)-alpha-D-Man-(1->6)]-beta-D-Man-(1->4)-beta-D-GlcNAc-(1->4)-alpha-D-GlcNAc-diphospho-di-trans,poly-cis-dolichol + a di-trans,poly-cis-dolichyl beta-D-mannosyl phosphate = an alpha-D-Man-(1->2)-alpha-D-Man-(1->2)-alpha-D-Man-(1->3)-[alpha-D-Man-(1->2)-alpha-D-Man-(1->3)-[alpha-D-Man-(1->6)]-alpha-D-Man-(1->6)]-beta-D-Man-(1->4)-beta-D-GlcNAc-(1->4)-alpha-D-GlcNAc-diphospho-di-trans,poly-cis-dolichol + a di-trans,poly-cis-dolichyl phosphate + H+.
Identifier: GO:0052917
Synonyms: dolichyl-P-mannose:Man(7)GlcNAc(2)-PP-dolichyl mannosyltransferase activity; dolichyl-pyrophosphate Man7GlcNAc2 alpha-1,6-mannosyltransferase activity
Parent terms: is a alpha-1,6-mannosyltransferase activity; is a GlcNAc(2)-PP-Dol mannosyltransferase activity
Aspect: molecular function
Evidence codes: IEA electronic annotation

Genes annotated directly (1):
- ALG12 (ALG12 alpha-1,6-mannosyltransferase): enables, IEA
